Organism: Homo sapiens
Source: miEAA, NPInter precursor

microRNAs (4):
- hsa-mir-107
- hsa-mir-122
- hsa-mir-194-2
- hsa-mir-98

microRNA set: NONHSAG052739
